HOXC-AS2
Homo sapiens, miEAA, NPInter precursor

microRNAs (3):
- hsa-mir-30c-1
- hsa-mir-24-1
- hsa-mir-181d
